posttranscriptional regulation of gene expression
Mus musculus, miEAA, miRPathDB GO Biological process mature

microRNAs (10):
mmu-miR-1946b mmu-miR-196a-5p mmu-miR-196b-5p mmu-miR-206-3p mmu-miR-222-3p mmu-miR-3080-3p mmu-miR-3092-3p mmu-miR-331-5p mmu-miR-532-5p mmu-miR-874-3p
